# oxidised low-density lipoprotein particle clearance

Organism: Homo sapiens
Source: Gene Ontology annotations
Aspect: biological process
Evidence codes: IMP mutant phenotype

The process in which an oxidised low-density lipoprotein particle is removed from the blood via receptor-mediated endocytosis and its constituent parts degraded.

Genes annotated directly (1):
- CD36 (CD36 molecule (CD36 blood group)): involved in, IMP (occurs in retinal pigment epithelial cell) PMID:27607416

Identifier: GO:0150024
Synonyms: ox-LDL particle clearance; oxidised LDL particle clearance; oxidized LDL particle clearance; oxidized low-density lipoprotein particle clearance; oxLDL particle clearance
Parent terms: is a plasma lipoprotein particle clearance
